dystroglycan complex
Homo sapiens, Harmonizome dataset COMPARTMENTS Curated Protein Localization Evidence Scores

A protein complex that includes alpha- and beta-dystroglycan, which are alternative products of the same gene; the laminin-binding component of the dystrophin-associated glycoprotein complex, providing a link between the subsarcolemmal cytoskeleton (in muscle cells) and the extracellular matrix. Alpha-dystroglycan is an extracellular protein binding to alpha-laminin and to beta-dystroglycan; beta-dystroglycan is a transmembrane protein which binds alpha-dystroglycan and dystrophin. (Gene Ontology, GO_0016011)

Set type: cellular component
Association: protein-cellular component associations by integrating evidence from manual literature curation
Measurement: association by literature curation

Genes (7):
SGCG, SGCE, SGCD, SGCB, SGCZ, DAG1, SGCA
